Disease: nuclear type mitochondrial complex I deficiency 6
Species: Rattus norvegicus
Database: Alliance of Genome Resources disease annotations
Description: A nuclear type mitochondrial complex I deficiency that has material basis in homozygous or compound heterozygous mutation in the NDUFS2 gene on chromosome 1q23.
Identifier: DOID:0112066
Synonyms: MC1DN6
Parent terms: is a autosomal recessive disease; is a nuclear type mitochondrial complex I deficiency
Evidence codes: IEA electronic annotation

Associated genes (1):
- Ndufs2 (NADH:ubiquinone oxidoreductase core subunit S2): implicated via orthology, IEA based on NDUFS2 (Hsa)
